SIX3 (SIX homeobox 3)
Homo sapiens, ChEA3 tissue library, prostate

Content: genes co-expressed with the factor in samples of this tissue

Co-expressed genes (300):
MGC2752, DGCR6, RP11-23E10.4, RMND5B, RP11-734E19.1, SPDYE7P, RP11-315D16.2, BRICD5, PHKG1, RP11-480O10.2, DEGS2, SUN3, CTC-479C5.12, MESD, RP11-130L8.3, NPM1P4, DNAJC17, RPL23AP57, SRPK2P1, RP1-296G17.3, LL0XNC01-131B10.2, RP11-345J4.5, RPL21P122, FUZ, PTGDR2,
GS1-309P15.4, NR1I3, SHC1P2, RP5-928E24.4, AIPL1, DPP6, GABBR2, RPL23AP38, GBP1P1, RP4-785G19.2, P2RY11, RP11-10G12.2, RPL12P12, MTND4P30, HMGB1P1, FOXH1, BRD7P2, SLC25A48, CTU1, GP1BB, RNASEK-C17orf49, SLC60A2P1, CCDC74BP1, DGAT1, RP11-820K3.2,
RP11-290O12.1, YWHAEP1, RP11-36C20.1, RPL5P9, METRN, RP11-24B13.2, RSPH9, RPL13AP6, CSTL1, ST13P15, CRLF2, AC111200.2, SMDT1, GINS2, RP11-48B14.1, RPL12P27, RPS8P10, RP11-983G14.3, PPP1R27, RP11-354K4.1, B3GNT4, TEKT3, CABP7, RPL12P13, DNASE2,
TBCAP3, SH2D7, RP11-434D2.9, RP11-90O23.1, FOXP3, POLD4, MIEN1, FAM221B, ST13P2, RP11-113I24.1, RP11-93O17.2, SLC49A3, EMILIN3, DHRS7B, PPM1N, KRTAP5-4, ZNF257, SLC39A4, DND1, HMGN1P37, PPP1R14D, JMJD8, RP11-542C16.2, AL354828.1, AD000671.6,
RPL12P42, THOC2, AC008686.1, RP11-692M12.5, ZNF414, FAM133DP, CCL15, RPGRIP1, LYPD4, RAD9A, RPF2, MMP24, CTD-2192J16.22, PSMD10P2, SLA2, ANKRD19P, FUT2BP, DBIL5P, TIMM50, CTC-484M2.1, CHST5, CTC-260F20.3, PURA, MMAB, NENF,
SUPT4H1, RP11-3B12.4, MYL10, RPL5P12, EIF5AL1, RPL5P24, HMGN1P14, COA8, GGTA2P, NDUFS6, AC009950.1, TTC36, RP11-43P5.1, RP11-701I24.1, AC091492.2, RPSAP75, LIN7B, YBX1P1, CTD-2090I13.3, ECE2, HMGN1P38, TM7SF2, TMEM223, RP11-628J14.1, STK16,
MRGBP, RPS26, KLLN, SHCBP1L, CCDC174, COPS6, AC004953.1, MIXL1, GPATCH1, HMGB1P5, CCDC34, ARHGAP19-SLIT1, ZNF526, PIGM, RAB13, RP11-356M20.2, CMB9-22P13.1, ARID3A, NAP1L6P, QTGAL, DLEC1, ST13P3, KNOP1P4, SYT14, FRG1FP,
CIMIP2A, TMEM239, GRK4, DALRD3, GAGE1, C17orf67, RXFP1, CD72, TRMT2A, HS3ST1, ITFG2, BNIP3P1, ALKBH4, MPV17L2, TTLL2, ENOX2, RPL23AP31, TRAPPC5, SLC13A1, FRG1EP, FRG1CP, CWF19L2, OR7E14P, AC013474.4, CENPK,
LSMEM2, RP11-234N17.1, FIMP1, MNS1, ZNF90P3, PECR, EIF5B, PAICSP1, ZNF771, KCTD19, SNRNP35, PRR23C, TYW2, RPL13AP3, ALKBH7, AC129778.2, POLR1G, FAM78A, ANAPC7, BCDIN3D, SLC7A9, PRRG3, ANKRD16, PDE6B, SNRNP48,
RP11-54D18.4, IFT122, NPB, ODAPH, MGMT, SRP72P1, FDX2, TRIML2, DNAJC30, FGF8, TIMM22, OR8B6P, GRM3, EXOSC9, CTC-454I21.3, MTCO1P25, TREX2, HTATSF1P1, BAIAP3, C5orf63, RP11-578F21.4, FIBP, ARL14EP, GPR85, KRT42P,
RP11-804M7.1, SLC5A2, RWDD4P2, LIPT2, WDR55, DDX25, B3GAT2, GCDH, C1orf35, PRMT7, OAZ1, PTGIR, PIPSL, TEX11, CCDC107, RP11-29H23.5, HDDC2, SIL1, GCC1, MXD3, GJD2, ZNF428, HOATZ, TIMM8B, TBCAP2,
USP27X, GEMIN7, STOML1, MEA1, PTMAP1, EIF2S2P2, GUSBP5, RSU1P2, PHKG2, GOLGA6L5P, RP11-64B16.2, GALNT9, NMT1, CHIAP2, TMEM41A, RP11-1081M5.3, RPSAP69, FAM110A, NQO2, TIMM13, BCL7A, ING2, PTRH1, POLR3K, DNAJB12
